Sarcoma
Homo sapiens, Harmonizome dataset DISEASES Experimental Gene-Disease Association Evidence Scores 2025

A usually aggressive malignant mesenchymal cell tumor most commonly arising from muscle, fat, fibrous tissue, bone, cartilage, and blood vessels. Sarcomas occur in both children and adults. The prognosis depends largely on the degree of differentiation (grade) of the tumor. Representative subtypes are liposarcoma, leiomyosarcoma, osteosarcoma, and chondrosarcoma.. A malignant mesenchymal neoplasm arising exclusively from the soft tissues. Representative examples include soft tissue sarcoma, extraosseous Ewing sarcoma/peripheral primitive neuroectodermal tumor, and malignant hemangiopericytoma.|Neoplasms developing from some structure of the connective and subcutaneous tissue. The concept does not refer to neoplasms located in connective or soft tissue.|A cancer that affects connective tissue resulting in mesoderm proliferation.|A malignant mesenchymal neoplasm arising from muscle tissue, adipose tissue, blood vessels, fibrous tissue, or other supportive tissues excluding the bones.|Type of cancer of the bone, cartilage, fat, muscle, blood vessels, or other connective or supportive tissue. (Experimental Factor Ontology, EFO_0000691)

Set type: disease
Association: gene-disease associations by integrating evidence from experimental studies
Measurement: genetic association by data aggregation from genome-wide association and other genetic association studies

Genes (12):
NKX2-2, EXOSC10, EIF2AK4, SRM, BMF, SRP14, TARDBP, CIROZ, MASP2, ADO, EGR2, KIZ
